negative regulation of vascular permeability
Homo sapiens, miEAA, miRPathDB GO Biological process mature

microRNAs (3):
hsa-miR-365a-3p, hsa-miR-210-3p, hsa-miR-376a-2-5p
